Organism: Homo sapiens
Source: Harmonizome dataset WikiPathways Pathways 2024
Set type: pathway
Association: protein-pathway associations from curated pathways
Measurement: association by literature curation

Genes (15):
IL2RG, IL7R, IL2RA, IL6, IL2RB, IL6R, STAT3, CD80, FOXP3, IL6ST, IL2, STAT5A, CD28, CD86, STAT5B

Gene set: FOXP3 in COVID 19
Link: https://www.wikipathways.org/pathways/WP5063.html
